Set: agonists
Species: Homo sapiens
Database: Harmonizome dataset Phosphosite Textmining Biological Term Annotations
Set type: biological term
Association: protein-biological term associations by occurrence of biological term in abstracts of publications describing phosphosite on protein
Measurement: association by text-mining

Genes (228):
ADAM17 ADRB2 AGTR1 AGTR2 AHCYL1 AHR AKT1 AKT2 ALOX5 ANXA2 AP2B1 AQP2 AR ARPP19 ARRB1 ATF1 ATM ATP1A1 BAD BAX BDKRB2 C5AR1 C5AR2 CACNA1H CALD1
CAMK1 CAMK2A CASP8 CCKBR CCND1 CCR7 CCT2 CD247 CD84 CDC25C CDK1 CDK2 CFL1 CFTR CHEK1 CHEK2 CHRM2 CNN1 CREB1 CTNNB1 DAPP1 DRD2 DRD4 E2F3 EEF2
EEF2K EGFR EIF4EBP1 EP300 ERBB2 ESR1 EZR F2R FADD FOS FOXO1 FXYD1 FYN GABBR2 GJA1 GNAI2 GNAZ GRIA1 GRIA2 GRIA3 GRIA4 GRIK1 GRIK2 GRK2 GRM1
GRM7 GSK3A GSK3B H2AX H3-3B H3C1 HCLS1 HCN4 HDAC5 HSPB1 HSPB6 IGF1R IKBKE IRAK1 IRF3 IRS1 ITGB3 JAK2 JUN KALRN KCNB1 KCNJ1 KCNK10 KCNK2 KCNMA1
KRAS KRT18 KRT8 LAT LCK LCP1 LHCGR LIPE LRRFIP2 LY6G6F LYN MAP2K1 MAP2K2 MAP3K2 MAP3K3 MAP3K8 MAP4K1 MAPK1 MAPK10 MAPK14 MAPK3 MAPK8 MAPK9 MAPKAPK2 MAPT
MARCKS MC4R MMP14 MSN MYD88 MYL12B MYL9 NCAM1 NCF1 NDRG1 NEDD4L NFE2L2 NFKBIA NOS3 NR1H4 NR3C1 NR5A2 NTRK2 OPRD1 OPRK1 OPRL1 OPRM1 P2RY1 PA2G4 PAK1
PAWR PDE3A PDGFRB PEAR1 PELI1 PGR PITPNA PLA2G4A PLCB3 PLCG1 POU1F1 PPARG PPP1R12A PPP1R14A PPP1R1B PPP1R9B PPP2CA PRKAA1 PRKCB PRKCD PRKD1 PRKD3 PTGER4 PTK2 PTK2B
PTPN5 PTTG1IP PXN RAF1 RAP1B RDX RELA RGS4 RIN1 RPL13A RPS6 RPS6KA1 RPS6KA5 RPS6KB1 RPS6KB2 SCNN1A SGK1 SIK2 SLC12A3 SMTNL1 SPHK1 SRC SRR SSTR2 SSTR3
SSTR5 STAR STAT1 STAT3 STAT5B STK11 SYK TBC1D4 TBK1 TBXA2R TFRC TLR4 TLR5 TLR8 TNNI3 TP53 TRHR TRIM28 TRIP6 TRPC4 TRPC6 TRPV1 TRPV5 ULK1 VASP
VIM VIPR1 ZAP70
